# fusion of sperm to egg plasma membrane involved in single fertilization

Organism: Gallus gallus
Source: Gene Ontology annotations
Aspect: biological process
Evidence codes: IEA electronic annotation

The binding and fusion of a sperm, with the plasma membrane of the oocyte as part of the process of single fertilization. In sperm with flagella, binding occurs at the posterior (post-acrosomal) region of the sperm head.

Genes annotated directly: involved in, IEA (4):
A0A8V0ZSA4 CD9 LOC107054772 SPAM1

Identifier: GO:0007342
Parent terms: is a cellular process involved in reproduction in multicellular organism; part of single fertilization
